Organism: Drosophila melanogaster
Source: FlyBase phenotype annotations (phenotypic class, or the anatomical structure affected)

Genes whose perturbation gives this phenotype (3):
- insc (inscuteable): insc<P49> PMID:9450926
- Dr (Drop): Dr<Δ68> PMID:9486795
- numb (numb): numb<3> PMID:9450926; numb<15> PMID:16139215; numb<1> PMID:9450926; 1 more

Phenotype: muscle cell of abdominal 1 dorsal oblique muscle 1
Any muscle cell (FBbt:00005074) that is part of some abdominal 1 dorsal oblique muscle 1 (FBbt:00058480).
Identifier: FBbt:00000658
Synonyms: A1 DO1 cell
Parent terms: is a muscle cell of A1-7 dorsal oblique muscle 1; is a abdominal 1 dorsal oblique muscle cell; part of abdominal 1 dorsal oblique muscle 1
